SM2R.a
Caenorhabditis elegans, Alliance of Genome Resources curated wild-type expression

post-embryonic cell of pedigree SM2R.a

Identifier: WBbt:0007324
Parent terms: is a post-embryonic cell

Genes expressed here (1):
- dig-1 (Mesocentin): (Nematoda Life Stage, in situ reporter) PMID:16887823
